# Deficiency Of Vitamin D3

Organism: Homo sapiens
Source: Harmonizome dataset DisGeNET Gene-Disease Associations
Set type: disease
Association: gene-disease associations curated from genetic association studies
Measurement: genetic association by data aggregation from genome-wide association and other genetic association studies

Genes (11):
CTLA4, CYP27B1, IL17A, IL2, IL2RA, IL7R, MGAT1, MGAT5, SLC1A1, SLC6A11, SLC6A13

Link: https://www.disgenet.org/browser/0/1/0/C1272352
